Organism: Mus musculus
Source: Alliance of Genome Resources disease annotations
Evidence codes: IEA electronic annotation

Associated genes (13):
- Csf2 (colony stimulating factor 2 (granulocyte-macrophage)): implicated via orthology, IEA based on CSF2 (Hsa)
- Tnf (tumor necrosis factor): implicated via orthology, IEA based on TNF (Hsa)
- Cd163 (CD163 antigen): marker via orthology, IEA based on CD163 (Hsa)
- Ccl4 (C-C motif chemokine ligand 4): marker via orthology, IEA based on CCL4 (Hsa)
- Il2rb (interleukin 2 receptor, beta chain): implicated via orthology, IEA based on IL2RB (Hsa)
- Nfe2l2 (nuclear factor, erythroid derived 2, like 2): marker via orthology, IEA based on NFE2L2 (Hsa)
- Il10 (interleukin 10): marker via orthology, IEA based on IL10 (Hsa)
- Hmox1 (heme oxygenase 1): marker via orthology, IEA based on HMOX1 (Hsa)
- Lta (lymphotoxin A): implicated via orthology, IEA based on LTA (Hsa)
- H2-Aa (histocompatibility 2, class II antigen A, alpha): implicated via orthology, IEA based on HLA-DQA1 (Hsa)
- Slc11a1 (solute carrier family 11 (proton-coupled divalent metal ion transporters), member 1): implicated via orthology, IEA based on SLC11A1 (Hsa)
- Mbl2 (mannose-binding lectin (protein C) 2): implicated via orthology, IEA based on MBL2 (Hsa) | marker via orthology, IEA based on MBL2 (Hsa)
- Ccr3 (C-C motif chemokine receptor 3): marker via orthology, IEA based on CCR3 (Hsa)

Disease: visceral leishmaniasis
A leishmaniasis that is the most severe form of the disease caused by protozoan parasites of the Leishmania genus, resulting in the infection of the internal organs such as liver, spleen and bone marrow. The symptoms include fever, weight loss, and an enlarged spleen and liver.
Identifier: DOID:9146
Synonyms: black fever; infection by visceral leishmaniasis; kala azar
Parent terms: is a bone disease; is a splenic disease; is a liver disease; is a leishmaniasis
